microRNA set: DDX47
Species: Homo sapiens
Database: miEAA, NPInter mature

microRNAs (9):
hsa-miR-148a-3p, hsa-miR-148b-3p, hsa-miR-152-3p, hsa-miR-205-3p, hsa-miR-23b-3p, hsa-miR-26a-2-3p, hsa-miR-589-3p, hsa-miR-665, hsa-miR-877-3p
